Organism: Homo sapiens
Source: Harmonizome dataset TISSUES Experimental Tissue Protein Expression Evidence Scores
Set type: tissue
Association: protein-tissue associations by integrating evidence from experimental studies
Measurement: association by data aggregation

Genes (90):
- SLC40A1 (solute carrier family 40 member 1)
- LY6G5B (lymphocyte antigen 6 family member G5B)
- VAPA (VAMP associated protein A)
- TMSB15A (thymosin beta 15A)
- SERP1 (stress associated endoplasmic reticulum protein 1)
- NUCLEOLIN (nucleolin multifunctional protein)
- AKAP9 (A-kinase anchoring protein 9)
- TOMM20 (translocase of outer mitochondrial membrane 20)
- FUS (FUS DNA/RNA binding protein)
- SLC39A6 (solute carrier family 39 member 6)
- DCN (decorin)
- MCRIP2 (MAPK regulated corepressor interacting protein 2)
- NPM1 (nucleophosmin 1)
- TRPS1 (transcriptional repressor GATA binding 1)
- RPS10 (ribosomal protein S10)
- MAL2 (mal, T cell differentiation protein 2)
- CHAMP1 (chromosome alignment maintaining phosphoprotein 1)
- PLIN1 (perilipin 1)
- NDUFA8 (NADH:ubiquinone oxidoreductase subunit A8)
- SCAF8 (SR-related CTD associated factor 8)
- ALYREF (Aly/REF export factor)
- CNN1 (calponin 1)
- PDZD9 (PDZ domain containing 9)
- TPD52 (tumor protein D52)
- RAMAC (RNA guanine-7 methyltransferase activating subunit)
- CD164 (CD164 molecule)
- POSTN (periostin)
- TRAP1 (TNF receptor associated protein 1)
- SCP2 (sterol carrier protein 2)
- HSPA9 (heat shock protein family A (Hsp70) member 9)
- SHROOM3 (shroom family member 3)
- VASP (vasodilator stimulated phosphoprotein)
- KIF5C (kinesin family member 5C)
- RPL26 (ribosomal protein L26)
- GTF2I (general transcription factor IIi)
- PDS5B (PDS5 cohesin associated factor B)
- PPM1G (protein phosphatase, Mg2+/Mn2+ dependent 1G)
- SERBP1 (SERPINE1 mRNA binding protein 1)
- HNRNPA2B1 (heterogeneous nuclear ribonucleoprotein A2/B1)
- SRSF6 (serine and arginine rich splicing factor 6)
- AKAP1 (A-kinase anchoring protein 1)
- ARHGDIB (Rho GDP dissociation inhibitor beta)
- TENT4A (terminal nucleotidyltransferase 4A)
- CD46 (CD46 molecule)
- CDK9 (cyclin dependent kinase 9)
- RPL10 (ribosomal protein L10)
- SF3A1 (splicing factor 3a subunit 1)
- MYO5B (myosin VB)
- PPP1R8 (protein phosphatase 1 regulatory subunit 8)
- TAGLN (transgelin)
- COPS5 (COP9 signalosome subunit 5)
- FDFT1 (farnesyl-diphosphate farnesyltransferase 1)
- DNPEP (aspartyl aminopeptidase)
- KIAA0753 (KIAA0753)
- HNRNPK (heterogeneous nuclear ribonucleoprotein K)
- HNRNPM (heterogeneous nuclear ribonucleoprotein M)
- HNRNPC (heterogeneous nuclear ribonucleoprotein C)
- SH3BGRL (SH3 domain binding glutamate rich protein like)
- UBTF (upstream binding transcription factor)
- XBP1 (X-box binding protein 1)
- XRCC5 (X-ray repair cross complementing 5)
- BACC1 (BPTF associated chromatin complex component 1)
- SLC38A2 (solute carrier family 38 member 2)
- SIGLEC14 (sialic acid binding Ig like lectin 14)
- CNBP (CCHC-type zinc finger nucleic acid binding protein)
- HNRNPL (heterogeneous nuclear ribonucleoprotein L)
- GOLGB1 (golgin B1)
- MAP7 (microtubule associated protein 7)
- ZC3H18 (zinc finger CCCH-type containing 18)
- B2M (beta-2-microglobulin)
- H3-3A (H3.3 histone A)
- ANXA1 (annexin A1)
- RAB7A (RAB7A, member RAS oncogene family)
- PRDX3 (peroxiredoxin 3)
- RHOA (ras homolog family member A)
- JCHAIN (joining chain of multimeric IgA and IgM)
- LUM (lumican)
- CCDC39 (coiled-coil domain 39 molecular ruler complex subunit)
- MDM2 (MDM2 proto-oncogene)
- HMGB1 (high mobility group box 1)
- ARL6IP5 (ARF like GTPase 6 interacting protein 5)
- LMNA (lamin A/C)
- FOXH1 (forkhead box H1)
- MRPS22 (mitochondrial ribosomal protein S22)
- KRT19 (keratin 19)
- KARS1 (lysyl-tRNA synthetase 1)
- MT1A (metallothionein 1A)
- NPAS2 (neuronal PAS domain protein 2)
- H3-4 (H3.4 histone, cluster member)
- TACC2 (transforming acidic coiled-coil containing protein 2)

Gene set: breast
The fore or ventral part of the body between the neck and the abdomen. (BRENDA Tissue and Enzyme Source Ontology, BTO_0000149)
